chondroitin sulfate proteoglycan metabolic process
Sus scrofa, Gene Ontology annotations

The chemical reactions and pathways involving chondroitin sulfate proteoglycans, which consist of a core protein linked to a chondroitin sulfate glycosaminoglycan. The chondroitin sulfate chain is composed of the repeating disaccharide unit beta-(1,4)-D-glucuronic acid-beta-(1,3)-N-acetyl-D-galactosamine, the latter of which can be O-sulfated.

Identifier: GO:0050654
Synonyms: chondroitin sulfate proteoglycan metabolism; chondroitin sulphate proteoglycan metabolic process; chondroitin sulphate proteoglycan metabolism
Parent terms: is a proteoglycan metabolic process
Child terms with annotated genes: chondroitin sulfate proteoglycan catabolic process (4); chondroitin sulfate proteoglycan biosynthetic process (21)
Aspect: biological process
Evidence codes: IBA biological aspect of ancestor

Genes annotated directly (2):
- DSE (dermatan sulfate epimerase): involved in, IBA
- DSEL (dermatan sulfate epimerase like): involved in, IBA

Further genes annotated to more specific terms (25):
B3GALT6, B3GAT1, PXYLP1, CSGALNACT1, CHST3, CHPF2, SLC35B2, UGDH, GALNS, B3GAT3, B3GAT2, GUSB, CHST7, HYAL1, CHSY1, HYAL4, CHST12, CHPF, LOC100517735, XYLT2, CHSY3, XYLT1, CHST13, CHST11, CSGALNACT2
